# HOXB13 (homeobox B13)

Organism: Homo sapiens
Source: TFLink, small-scale evidence

Targets (5):
- AKR1B1 (aldo-keto reductase family 1 member B): chromatin immunoprecipitation assay, inferred by curator [GTRD, TRED]; PMID 27924024, 17202159
- AR (androgen receptor): chromatin immunoprecipitation assay, inferred by curator [GTRD, TRED]; PMID 27924024, 17202159
- AREG (amphiregulin): inferred by curator [TRED]; PMID 17202159
- TCF7L2 (transcription factor 7 like 2): chromatin immunoprecipitation assay, inferred by curator [GTRD, TRED, TRRUST]; PMID 17202159, 15928669, 29087512, 27924024
- TCF4 (transcription factor 4): chromatin immunoprecipitation assay, inferred by curator [GTRD, TRED, TRRUST]; PMID 17202159, 15928669, 29087512, 27924024
